Cleft palate, isolated
Homo sapiens, DisGeNET, curated associations

UMLS: C1837218
Class: Congenital Abnormality

Associated genes (42):
- SATB2 (SATB homeobox 2): score 0.90; CTD, GENOMICS_ENGLAND; 3 papers
- TP63 (tumor protein p63): score 0.45; CTD; 1 papers
- COL2A1 (collagen type II alpha 1 chain): score 0.44; CTD; 1 papers
- IRF6 (interferon regulatory factor 6): score 0.40; CTD; 1 papers
- MSX1 (msh homeobox 1): score 0.40; CTD; 3 papers
- TGFB3 (transforming growth factor beta 3): score 0.39; CTD; 2 papers
- FGFR1 (fibroblast growth factor receptor 1): score 0.34; CTD; 1 papers
- FGFR2 (fibroblast growth factor receptor 2): score 0.33; CTD; 2 papers
- FGF10 (fibroblast growth factor 10): score 0.32; CTD; 1 papers
- NEDD4L (NEDD4 like E3 ubiquitin protein ligase): score 0.32; CTD; 1 papers
- PDGFRA (platelet derived growth factor receptor alpha): score 0.31; CTD; 1 papers
- RYK (receptor like tyrosine kinase): score 0.31; CTD; 1 papers
- TGFB1 (transforming growth factor beta 1): score 0.31; CTD; 1 papers
- TGFB2 (transforming growth factor beta 2): score 0.31; CTD; 1 papers
- TYMS (thymidylate synthetase): score 0.31; CTD; 1 papers
- KIF7 (kinesin family member 7): score 0.31; CTD; 1 papers
- CBFB (core-binding factor subunit beta): score 0.30; CTD; 1 papers
- CHUK (component of inhibitor of nuclear factor kappa B kinase complex): score 0.30; CTD; 1 papers
- DLG1 (discs large MAGUK scaffold protein 1): score 0.30; CTD; 1 papers
- EGF (epidermal growth factor): score 0.30; CTD; 1 papers
- FGF2 (fibroblast growth factor 2): score 0.30; CTD; 1 papers
- FGF3 (fibroblast growth factor 3): score 0.30; CTD; 1 papers
- FGF7 (fibroblast growth factor 7): score 0.30; CTD; 1 papers
- FGF8 (fibroblast growth factor 8): score 0.30; CTD; 1 papers
- FGF9 (fibroblast growth factor 9): score 0.30; CTD; 1 papers
- FGFR3 (fibroblast growth factor receptor 3): score 0.30; CTD; 1 papers
- MNT (MAX network transcriptional repressor): score 0.30; CTD; 1 papers
- MTR (5-methyltetrahydrofolate-homocysteine methyltransferase): score 0.30; CTD; 1 papers
- MYC (MYC proto-oncogene, bHLH transcription factor): score 0.30; CTD; 1 papers
- NOS3 (nitric oxide synthase 3): score 0.30; CTD; 1 papers
- PTCH1 (patched 1): score 0.30; CTD; 1 papers
- RARG (retinoic acid receptor gamma): score 0.30; CTD; 1 papers
- SIM2 (SIM bHLH transcription factor 2): score 0.30; CTD; 1 papers
- SLC19A1 (solute carrier family 19 member 1): score 0.30; CTD; 1 papers
- UBB (ubiquitin B): score 0.30; GENOMICS_ENGLAND; 0 papers
- SUMO1 (small ubiquitin like modifier 1): score 0.30; CTD; 1 papers
- FZD4 (frizzled class receptor 4): score 0.30; CTD; 1 papers
- CASK (calcium/calmodulin dependent serine protein kinase): score 0.30; CTD; 1 papers
- SPRY2 (sprouty RTK signaling antagonist 2): score 0.30; CTD; 1 papers
- MTHFS (methenyltetrahydrofolate synthetase): score 0.30; CTD; 1 papers
- BHMT2 (betaine--homocysteine S-methyltransferase 2): score 0.30; CTD; 1 papers
- BNC2 (basonuclin zinc finger protein 2): score 0.30; CTD; 1 papers
